Organism: Homo sapiens
Source: ChEA3 tissue library, colon
Content: genes co-expressed with the factor in samples of this tissue

Co-expressed genes (300):
CDC40, RANBP2, TRIP12, CDYL, ZNF24, RBAK, PPP4R2, CUL3, PPIL4, TGS1, TLK2, AGGF1, DNAJC21, SLTM, RAB3GAP2, ZNF12, MARCHF7, UBE3A, RBM27, ZBTB41, TPP2, ICE1, MORC3, ZNF644, USP25,
BDP1, MED13, EXOC8, ESF1, NBAS, TNPO1, GABPA, RYK, USP32, STAG1, BZW1P2, CHD1, ZNF443, TRIP11, WAPL, CLPX, UBA6, INO80, SBNO1, CHD8, SDE2, ZNF184, AHCTF1, BCLAF1, RC3H2,
KDM5A, TPR, RBM12, POLR2B, EPC2, AASDH, BAZ1A, ZFP62, TCF20, OPA1, RLIM, ASB7, TRIM33, BOD1L1, UTP14C, SETX, TMX2P1, PDS5A, RNF6, MAP3K4, TOP2B, UFL1, AL109923.1, MASTL, ZNF236,
BLTP3B, COPB2, RLF, ASF1A, ANKIB1, CLTC, MLH3, ZC3H11A, AC096949.1, ZNF587B, EXOC2, SMC5, GTF3C3, DYRK1A, SLK, DIS3, TASOR, TYW1, CAPRIN1, USP24, GOLGA4, FAM20B, HECTD1, SCAF8, SMARCAD1,
CUL2, MTMR12, UHMK1, GAS2L3, KTN1, NSD1, CEP192, COPB1, LRP6, MAP3K7, ZBED6, SMU1, ZNG1B, EXOC5, ATMIN, MATR3, ARPP19, SMC3, ZNF106, TTC3, SPAST, AGFG1, PSPC1, HBS1L, G3BP2,
RAD50, RP11-278C7.1, SNX25, KPNA4, AL022067.1, ZZZ3, UBR1, BRAP, RB1CC1, GPR180, BRAF, USP1, ATAD1, VPS41, THAP12, ASCC3, ZKSCAN4, RFC1, BPNT2, DNAJA2, ACAP2, MAP3K2, TRAPPC11, SCYL2, DNM1L,
RP11-767N6.2, TOPBP1, ZSCAN29, CPAP, BIVM-ERCC5, CDK13, PPP6R3, GATC, POLH, FASTKD5, ATP6V1H, CCDC43, FNIP1, ZNF800, MIS18BP1, PHF3, CRK, CCSAP, RP11-632K20.7, FANCM, STRN, FAM149B1, VWA8, NSFP1, SIRT1,
KAT6A, ESYT2, RBBP5, MAP2K4, BRD7, ZNF510, ALKBH8, ZFP91, TASOR2, OSBPL11, ARK2N, ZRANB1, LTN1, ZC3H15, RAPGEF6, RSBN1, CEP350, PUM1, RAB3GAP1, AP1G1, TRIM37, MAPK1, ATP13A3, ZCCHC7, PRP4K,
TUT7, DHX9, USP47, ARHGAP5, VPS54, CDK12, LARP1B, CSNK2A2, DYNC1H1, KNL1, SETD3, PDZD8, SRPK2, DICER1, ARHGEF12, ZFYVE9, FBXO28, ZBTB14, GDI2, OSBPL8, OTUD4, BRD10, MSH3, ZBTB11, GAPVD1,
DCLRE1A, BAG5, TOMM70, THOC2, RALGAPB, NEMF, GNPDA2, BNIP2, RIF1, WASHC4, ZNF670, FOXN2, PRPSAP2, TRAPPC8, DYNC1LI1, ZNF616, NIPBL, KLHDC10, ARL13B, PLEKHA8, KDM3B, ZBTB39, NUP50, MAP4K3, AQR,
CSNK1A1, TCEA1P2, KIF20B, MTPN, SENP6, PWWP2A, MOB1A, PTPN11, RAPGEF2, MAN2A1, PARD3, PCM1, TAX1BP1, CHML, SUCO, RANBP9, CEBPZ, UBE3C, PURB, CENPI, FMR1, MIB1, MIOS, MOB1B, MYCBP2,
NIN, BAZ1B, NAB1, RABEP1, ZMYM4, RAB22A, ATP6V1A, PIK3CA, PDIK1L, SELENOI, DESI2, ASH1L, DNAJC13, EIF4B, ZMYM1, APPL1, PAPOLA, RRN3, YME1L1, WDR44, ZNF782, USP12, SNRNP48, NKIRAS1, TRIM24

Transcription factor: TOPORS (TOP1 binding arginine/serine rich protein, E3 ubiquitin ligase)
